Amyotrophic Lateral Sclerosis
Homo sapiens, Enrichr library DisGeNET

Set type: genes associated with a disease
Resource: https://www.disgenet.org

Genes (659):
A1BG, A1CF, AAK1, ABL1, ADA, ADAR, ADARB1, ADARB2, ADCYAP1, AFF1-AS1, AK4, AKT1, AKT3, ALAD, ALOX5, ALS2, ALS2CL, ALS3, ALYREF, AMPH, ANG, ANKRD1, ANKRD2, ANPEP, ANXA11,
APAF1, APEX1, APH1A, APOE, APP, APRT, AQP4, AR, ARAP2, ARHGAP24, ARHGEF28, ARHGEF7, ASIP, ASPA, ASPM, ATAT1, ATF6, ATG5, ATL1, ATP7A, ATXN1, ATXN2, ATXN2-AS, ATXN3, BAG1,
BAX, BBS2, BCL10, BCL11B, BCL2, BCL2L1, BDNF, BICD2, BRCA1, BSCL2, BTBD10, C19orf12, C3, C5AR1, C9orf72, CABIN1, CACNA1S, CALB1, CAMK1G, CAMK4, CAPN1, CARD16, CASP1, CASP12, CASP3,
CASP9, CASR, CAST, CAT, CBLL2, CCDC88A, CCL2, CCNF, CCR2, CCS, CD14, CD163, CD40LG, CD59, CDC7, CDK2, CDK5, CDK5R1, CDKN2A, CDKN2D, CELSR3, CFAP410, CFDP1, CHAF1A, CHCHD10,
CHGA, CHGB, CHL1, CHMP2B, CHST2, CLDN5, CLEC10A, CLIP1, CLIP2, CNR1, CNR2, CNTF, COL4A2, COP1, COX8A, CP, CPNE4, CREBBP, CRP, CRYAB, CRYM, CS, CSF2, CSF3, CST3,
CTF1, CTR9, CTSD, CUX1, CX3CR1, CXCL10, CYBB, CYP27A1, DAO, DBR1, DCTN1, DCTN4, DCTN5, DDIT3, DDX19A, DDX46, DECR1, DERL1, DES, DHFR, DHX16, DNAJB2, DNM2, DNMT1, DNMT3A,
DPP6, DPYD, EDN1, EGF, EGFR, EGLN3, EIF2AK2, EIF3K, EIF4G2, ELAVL1, ELP1, ELP3, ENG, EPG5, EPHA1, EPHA3, EPHA4, EPHB2, EPO, ERBB4, EREG, ERVK-11, ERVK-12, ERVK-2, ERVK-22,
ETS2, EWSR1, F9, FADS3, FAS, FBXO32, FCGR3A, FCGR3B, FGF2, FGGY, FIG4, FMO1, FMO3, FMR1, FNDC3A, FOXP3, FPR2, FUS, GABPA, GAP43, GAPDH, GARS1, GART, GDA, GDNF,
GEMIN2, GEMIN4, GFAP, GJB1, GLE1, GLG1, GORASP1, GPNMB, GPX3, GRIA1, GRIA2, GRIA3, GRIA4, GRIK1, GRIN2A, GRIN3B, GRIP1, GRM1, GRM2, GRM3, GRM5, GRN, GSR, GSTK1, GSTP1,
GTF2H1, GTPBP1, HCLS1, HDAC11, HDAC2, HDAC4, HDAC6, HES1, HEXA, HFE, HGF, HIF1A, HLA-B, HLA-DRB1, HLA-F, HMOX1, HMOX2, HNRNPA1, HNRNPA1P10, HNRNPA2B1, HNRNPC, HNRNPDL, HNRNPH1, HNRNPH2, HNRNPK,
HPGDS, HRES1, HSF1, HSP90B2P, HSPA4, HSPA8, HSPB1, HSPB2, HSPB3, HSPB8, HTRA2, HTT, ICE1, IFNG, IFT74, IGF1, IGF1R, IGF2R, IGFALS, IGFBP7, IL10, IL13, IL17A, IL1B, IL23A,
IL2RB, IL4, INA, ITPR2, JAG2, JPH3, KCNA3, KCNJ10, KCNK2, KDR, KEAP1, KHDRBS1, KHSRP, KIAA0040, KIAA0513, KIF1B, KIFAP3, KITLG, LAMA3, LAMC1, LAMC2, LCN2, LGALS1, LGALS16, LGALS3,
LGALS4, LIF, LIG4, LMLN, LMNB1, LOC643387, LRRK2, LSM2, LTBR, LUM, LXN, LY6E, MAK16, MAOB, MAP1B, MAP2K5, MAP3K5, MAP3K8, MAP4K3, MAPK1, MAPK14, MAPK3, MAPK8, MAPK9, MAPT,
MARCKS, MASP2, MATR3, MB, MDH1, MECP2, MET, MFN1, MFN2, MGAM, MGRN1, MIR146A, MIR155, MIR1825, MIR206, MIR23A, MIR338, MIR4299, MIR4649, MIR524, MIR582, MMP14, MMP9, MNX1, MOB3B,
MOBP, MPZ, MSC, MSMB, MST1, MSTN, MT-CO2, MT1A, MTHFSD, MTOR, MYBPH, MYH6, MYO6, NAIP, NCAM1, NEFH, NEFL, NEFM, NEK1, NELFE, NES, NEUROG1, NFE2L2, NFIL3, NFKB1,
NGF, NGFR, NIPA1, NLRP3, NOS1, NOS2, NOTCH1, NPEPPS, NRF1, NRG1, NRXN1, NTF3, NTF4, NUP153, NUP62, NUP98, OCLN, OLIG2, OPTN, OSBP, OSBPL3, OXR1, P2RX1, P2RX2, P2RX3,
P2RX4, P2RX5, P2RX6, P2RX7, P2RY1, P2RY2, P4HB, PABPC1, PABPN1, PARP1, PAWR, PCBP1, PCSK2, PDC, PEDS1, PEDS1-UBE2V1, PFN1, PFN2, PHF5A, PHGDH, PIGL, PIK3R4, PIN1, PINK1, PKLR,
PKN1, PLA2G4A, PLCD1, PNO1, PNPLA6, POLDIP3, POMC, PON1, PON2, PON3, PPARG, PPARGC1A, PPARGC1B, PPIA, PPID, PPIF, PRDX6, PRF1, PRKN, PRMT1, PRMT8, PRNP, PROM1, PRPH, PSEN1,
PSIP1, PSMC4, PSMD2, PTBP1, PTEN, PTGER2, PTGES, PTGS2, PTK2B, PTPA, PTPRN, PTPRZ1, PTS, PVALB, RAB11A, RAB1A, RAB29, RAB3GAP2, RAB5A, RAG2, RAN, RANGAP1, RARA, RASGRF1, RBFOX3,
RBM45, RBM8A, RBMS3, REG1A, RELA, RET, RHOT1, RIGI, RIMS2, RIPK1, RIPK3, RNASE1, RNASE4, RNF19A, ROPN1L, RRAD, RREB1, RRM2, RTN4, S100A6, S100A8, S100A9, SARM1, SCD, SCFD1,
SCG2, SCN8A, SEMA3A, SERPINF1, SETX, SFPQ, SGK1, SH2B3, SI, SIGLEC7, SIGMAR1, SIL1, SIRT1, SIRT2, SIRT3, SIRT5, SLC12A2, SLC12A4, SLC12A5, SLC17A6, SLC1A1, SLC1A2, SLC25A37, SLC30A3, SLC30A6,
SLC33A1, SLC3A2, SLC40A1, SLC52A3, SLC6A1, SLC6A3, SLC7A11, SLCO6A1, SMN1, SMN2, SMUG1, SNAP25, SNCA, SNRPN, SNURF, SOD1, SOD2, SORT1, SOS1, SPAG11A, SPAG11B, SPAG8, SPAST, SPG11, SQSTM1,
SRR, SRRM2, SS18L1, SST, ST3GAL3, STAT5A, STK36, STMN1, SUGP1, SULT1E1, SUMO1, SUMO2, SUMO3, SUN2, SUN3, SUSD2, SYP, SYT1, TAC1, TACR1, TAF12, TAF15, TANK, TARDBP, TAT,
TBK1, TDP1, TEAD1, TFAM, TFPI2, TGFB1, TGFB2, TGM2, TGM6, THY1, TIA1, TIAM1, TIMP1, TIMP2, TIMP3, TIPARP, TLR2, TLR4, TMED9, TMEM106B, TMPRSS13, TNF, TNFRSF10B, TNFRSF1A, TNFRSF1B,
TNFRSF21, TNFSF14, TNIP1, TNPO1, TNS1, TP53, TP73, TPPP, TREM2, TRIM27, TRIM8, TRN-GTT2-1, TRPM2, TRPM7, TSPO, TTBK1, TTBK2, TTR, TUBA4A, TUSC2, TXN, TXNRD1, UBE2K, UBE2S, UBE2V1,
UBN1, UBQLN1, UBQLN2, UCP2, UCP3, UGCG, UNC119, UNC13A, UPF1, VAPA, VAPB, VCP, VDAC1, VDR, VEGFA, VGF, VPS54, VSNL1, WASHC5, WNK1, XBP1, XBP1P1, XIAP, XRCC1, XRN1,
YWHAQ, ZNF106, ZNF253, ZNF436, ZNF512B, ZNF569, ZNF629, ZNF704, ZNF763
